# negative regulation of type 2 mitophagy

Organism: Mus musculus
Source: Gene Ontology annotations
Aspect: biological process
Evidence codes: IEA electronic annotation; IMP mutant phenotype; ISO sequence orthology; ISS sequence or structural similarity

Any process that stops, prevents or reduces the frequency, rate or extent of type 2 mitophagy.

Genes annotated directly (2):
- Vps13c (vacuolar protein sorting 13C): involved in, ISS; IEA; ISO
- Htra2 (HtrA serine peptidase 2): involved in, IMP PMID:24709290

Identifier: GO:1905090
Synonyms: negative regulation of Park2-mediated stimulation of mitophagy in response to mitochondrial depolarization; negative regulation of parkin-mediated stimulation of mitophagy in response to mitochondrial depolarization; negative regulation of PRKN-mediated stimulation of mitophagy in response to mitochondrial depolarization
Parent terms: is a negative regulation of mitophagy; is a regulation of type 2 mitophagy
Regulates: negatively regulates type 2 mitophagy
